Organism: Dictyostelium discoideum
Source: Gene Ontology annotations
Aspect: biological process
Evidence codes: HDA high-throughput direct assay

Genes annotated directly (5):
- gchA (GTP cyclohydrolase I): acts upstream of or within, HDA PMID:29441327
- kil1 (hypothetical protein): acts upstream of or within, HDA PMID:29441327
- phg1a (TM9 protein A): acts upstream of or within, HDA PMID:29441327
- ptsA (6-pyruvoyltetrahydropterin synthase): acts upstream of or within, HDA PMID:29441327
- sr (sepiapterin reductase): acts upstream of or within, HDA PMID:29441327

GO term: response to Gram-negative bacterium
Any process that results in a change in state or activity of a cell or an organism (in terms of movement, secretion, enzyme production, gene expression, etc.) as a result of a stimulus from a Gram-negative bacterium.
Identifier: GO:0140460
Parent terms: is a response to bacterium
